Nuclear dicing body
Homo sapiens, Enrichr library Jensen COMPARTMENTS

Set type: proteins located in a subcellular compartment
Resource: http://compartments.jensenlab.org/

Genes (11):
- CD302 (CD302 molecule)
- CER1 (cerberus 1, DAN family BMP antagonist)
- CXCR4 (C-X-C motif chemokine receptor 4)
- IL6 (interleukin 6)
- LBR (lamin B receptor)
- NCOA2 (nuclear receptor coactivator 2)
- NES (nestin)
- PLAG1 (PLAG1 zinc finger)
- PNLIP (pancreatic lipase)
- TBC1D1 (TBC1 domain family member 1)
- UCP2 (uncoupling protein 2)
